AMP transmembrane transporter activity
Dictyostelium discoideum, Gene Ontology annotations

Enables the transfer of AMP, adenosine monophosphate, from one side of a membrane to the other.

Identifier: GO:0080122
Synonyms: adenosine monophosphate transmembrane transporter activity
Parent terms: is a adenine nucleotide transmembrane transporter activity; is a purine ribonucleotide transmembrane transporter activity
Aspect: molecular function
Evidence codes: IBA biological aspect of ancestor

Genes annotated directly (1):
- mcfQ (mitochondrial substrate carrier family protein): enables, IBA
